Gene set: Phospholipid metabolism
Species: Homo sapiens
Database: Enrichr library BioPlanet 2019
Set type: genes taking part in a curated pathway
Resource: https://tripod.nih.gov/bioplanet/

Genes (205):
PLPP2, PLA2G2A, INPPL1, PIP4K2B, ARSA, PLPP1, SLC44A3, SELENOI, ARSD, SPHK1, CERK, SACM1L, SLC44A1, PLA2G12A, SUMF2, LPCAT1, MTMR3, CHKA, PLA2G5, SUMF1, PIK3R4, ARF3, MTMR6, OSBP, MTMR1,
PIK3CA, GLB1, GALC, PLA2G6, SYNJ2, GPAT4, GM2A, CHAT, CHKB, INPP5E, CDS1, SMPD3, PIK3C2A, MBOAT1, ACHE, UGCG, SGPP2, ACER3, CERS5, CSNK1G2, PLA2G10, KDSR, ARF1, INPP4B, PLA2G2E,
PPM1L, PLA2G4D, PLAAT3, PI4KA, PLA2G4A, LPGAT1, ETNK2, PHOSPHO1, GPD1L, MTMR2, VAPA, HEXA, SGMS2, CTSA, GBA1, MTMR4, ARSL, INPP5J, PTEN, GPAM, TPTE2, MTMR7, AGPAT5, PIK3R2, CERS6,
ARSJ, ACER1, MTMR14, ASAH2, GAL3ST1, DGAT1, LPCAT2, PI4K2B, PIK3R6, GNPAT, PLPP3, AGPAT1, CERS2, ARSK, ARSI, SYNJ1, GPAT3, PGS1, LPIN1, NEU1, PLA2G4C, INPP4A, PLA2G2F, ARSB, ACER2,
TAFAZZIN, CRLS1, PIP5K1B, PLA2G4B, PLBD1, PIK3R5, SGPP1, PLD2, DGAT2, CDIPT, SLC44A2, PLA2G2D, STS, SGPL1, PTDSS2, CERS3, PLA2G4E, PCYT2, PNPLA2, HADHA, LPIN3, PI4KB, NEU4, GPD1, ENPP7,
NEU2, GBA3, ETNK1, GBA2, AGPAT2, ASAH1, CERS1, CDS2, PRKD1, SMPD4, PLD3, PLD1, GLA, CHPT1, GPAT2, MGLL, PCYT1A, HEXB, PLA2G1B, SGMS1, PIP5K1C, PCYT1B, LCLAT1, SPTLC2, PNPLA8,
SMPD2, PI4K2A, LPCAT4, PIK3C2B, VAPB, PEMT, PSAP, MTM1, PNPLA3, PIP5K1A, FIG4, LPCAT3, PLA2G3, PIK3C3, SMPD1, PLB1, CERT1, SLC44A5, DEGS1, PIK3R1, PIK3CB, OCRL, PLD6, PIKFYVE, INPP5K,
CEPT1, HADHB, MBOAT7, AGPAT4, ARSG, GPCPD1, PISD, PIK3C2G, PITPNB, AGPAT3, ARSH, INPP5D, SPTLC1, SPHK2, DEGS2, PIP4K2A, PLA2G4F, ARSF, PIK3CD, LPIN2, PTDSS1, CERS4, VAC14, MBOAT2, SPTLC3,
NEU3, PIK3R3, PIK3CG, PLD4, SLC44A4
